# MP:0001914 hemorrhage

Organism: Mus musculus
Source: Enrichr library MGI Mammalian Phenotype 2017
Set type: genes associated with a phenotype

Genes (230):
Abca1, Ackr3, Acvrl1, Adam19, Adar, Adgra2, Adipoq, Adm, Aip, Amot, Ap1m1, Apob, Arf6, Arid1a, Arid2, Arid3a, Ate1, Atp7a, Aurkb, Birc6, Bmp10, Braf, C1galt1, C1galt1c1, Cacna1s,
Capns1, Cbfb, Ccn1, Cdon, Cflar, Cgn, Chd2, Chd7, Chrd, Clec1b, Col1a1, Col1a2, Col4a2, Commd9, Crk, Csnk2a1, Cul7, Ddx3x, Des, Diaph2, Dll1, Dnmt3b, E2f4, Ecscr, Efemp2,
Eng, Ep300, Epas1, Erbb2, F13a1, F2, F2r, F3, F5, F7, F9, Fbln1, Fbn1, Fbxl5, Fermt3, Fes, Fgg, Fgl2, Flna, Flrt2, Flvcr1, Fn1, Foxm1, Foxp1, Fras1,
Frem2, Fubp1, Fzd4, Fzd5, G6pdx, Gab1, Gata2, Gata4, Gfi1b, Gli3, Glmn, Glrb, Gna13, Gpr4, Grb2, Grip1, GULOP, Hhat, Hif1a, Hspg2, Hydin, Ift122, Ift172, Ift46, Itga2b,
Itga7, Itgav, Itgb1, Itgb3, Jag1, Jarid2, Kat2a, Kat6a, Kidins220, Kif1b, Kl, Klf2, Kmt2a, Lama4, Lats2, Lox, Lpar1, Lpar4, Lsr, Map3k7, Mapk7, Mb, Mbd4, Mecom, Meis1,
Memo1, Men1, Mgrn1, Mir126a, Mgat1, Mrtfb, Mtf1, Mttp, Mycn, Nedd4, Nek8, Nf1, Ngfr, Notch2, Nprl3, Nr2f2, Nsdhl, Opa1, Osr1, Ovol2, Parva, Pcnt, Pcsk5, Pdgfb, Pdgfra,
Pdgfrb, Pik3ca, Pknox1, Plec, Plod1, Plpp3, Plvap, Pmm2, Prdm1, Pkd1, Pkd2, Prl8a2, Pros1, Psen1, Ptk2, Ptpn11, Ptpn9, Rad17, Raf1, Rapgef1, Rasa3, Rasip1, Rdh10, Reck, Rock2,
Rspo3, Runx1, S1pr1, Scg5, Selp, Serpinc1, Sgpl1, Shb, Ski, Slc31a1, Slitrk5, Slk, Smad5, Smo, Snapin, Sos1, Sox18, Sptbn1, Ss18, Stim1, Sufu, T, Tab1, Tax1bp1, Tbp,
Tbx4, Tdg, Tfpi, Thbs2, Tie1, Tiparp, TP63, Treml1, Trim54, Trim71, Trp53, Ttn, Tulp3, Ube4b, Ubp1, Vangl2, Vegfa, Vezf1, Vhl, Vkorc1, Vps25, Wasf2, Wnk1, Xiap, Zeb1,
Zfand5, Zfp36l2, Zfp950, Zfpm2, Sp2
